Gene list: phosphorylation of rna polymerase ii c-terminal domain
Species: Homo sapiens
Database: Harmonizome dataset GO Biological Process Annotations 2015
Description: The process of introducing a phosphate group on to an amino acid residue in the C-terminal domain of RNA polymerase II. Typically, this occurs during the transcription cycle and results in production of an RNA polymerase II enzyme where the carboxy-terminal domain (CTD) of the largest subunit is extensively phosphorylated, often referred to as hyperphosphorylated or the II(0) form. Specific types of phosphorylation within the CTD are usually associated with specific regions of genes, though there are exceptions. The phosphorylation state regulates the association of specific complexes such as the capping enzyme or 3'-RNA processing machinery to the elongating RNA polymerase complex. (Gene Ontology, GO_0070816)
Link: http://amigo.geneontology.org/amigo/term/GO:0070816
Set type: biological process

Genes (2):
- CDK13 (cyclin dependent kinase 13)
- CDK12 (cyclin dependent kinase 12)
